Organism: Homo sapiens
Source: Alliance of Genome Resources disease annotations
Evidence codes: IAGP association of genotype and phenotype; IEA electronic annotation; IEP expression pattern

Associated genes (3):
- ALAS2 (5'-aminolevulinate synthase 2): implicated, IAGP PMID:21653323
- FECH (ferrochelatase): marker, IEP PMID:1184741 | implicated, IAGP PMID:8601739
- UROS (uroporphyrinogen III synthase): implicated, IAGP PMID:2331520; IAGP; IAGP PMID:30454868 | implicated via orthology, IEA based on Uros (Mmu); IEA based on Uros (Rno)

Disease: cutaneous porphyria
An autosomal recessive porphyria that is due to a deficiency of UROPORPHYRINOGEN III SYNTHASE in the BONE MARROW; also known as congenital erythropoietic porphyria. This disease is characterized by SPLENOMEGALY; ANEMIA; photosensitivity; cutaneous lesions; accumulation of hydroxymethylbilane; and increased excretion of UROPORPHYRINS and COPROPORPHYRINS.
Identifier: DOID:13271
Synonyms: CEP; congenital erythropoietic porphyria; deficiency of uroporphyrinogen III synthase; Erythropoietic Porphyrias; Gunther's Disease; Gunther Disease
Parent terms: is a porphyria; is a Genetic Skin Diseases
